Compounds and their targets, Probes & Drugs
Organism: Homo sapiens

CINNARIZINE: HRH4 (biochemical pActivity 6.85)
PD241893: HRH4 (biochemical pActivity 7.0; cellular pActivity 8.18)
PD216804: HRH4 (biochemical pActivity 7.25; cellular pActivity 6.84)
PD241392: HRH4 (biochemical pActivity 7.28; cellular pActivity 7.7)
PROXYFAN: HRH4 (biochemical pActivity 7.3; cellular pActivity 7.25); HRH3 (agonist, antagonist; biochemical pActivity 8.45; cellular pActivity 8.54)
H4 Receptor antagonist 1: HRH4 (biochemical pActivity 7.43)
IZUFORANT: HRH4 (biochemical pActivity 7.44); HTR3A (biochemical pActivity 5.04)
PD241223: HRH4 (biochemical pActivity 7.51; cellular pActivity 7.5)
PD241605: HRH4 (biochemical pActivity 7.5; cellular pActivity 7.15)
PD242214: HRH4 (biochemical pActivity 7.61; cellular pActivity 7.05); HRH1 (cellular pActivity 7.01); HTR3A (cellular pActivity 8.55)
PD241919: HRH4 (biochemical pActivity 7.64; cellular pActivity 7.6)
PD241836: HRH4 (biochemical pActivity 7.6; cellular pActivity 7.1)
PD241636: HRH4 (biochemical pActivity 7.72; cellular pActivity 7.7)
PD133333: HRH4 (biochemical pActivity 7.7; cellular pActivity 7.2)
PD241299: HRH4 (biochemical pActivity 7.85; cellular pActivity 7.78)
IODOPROXYFAN: HRH4 (biochemical pActivity 7.89; cellular pActivity 7.9); HRH3 (agonist, antagonist; biochemical pActivity 10.1; cellular pActivity 9.2)
PD241589: HRH4 (biochemical pActivity 7.96; cellular pActivity 7.98)
IMBUTAMINE: HRH4 (biochemical pActivity 8.0; cellular pActivity 7.84); HRH3 (agonist; biochemical pActivity 8.4; cellular pActivity 8.38)
VUF 8328: HRH4 (biochemical pActivity 8.0; cellular pActivity 7.95); HRH3 (partial agonist; biochemical pActivity 8.5; cellular pActivity 8.6)
PD241441: HRH4 (biochemical pActivity 8.15; cellular pActivity 8.02)
PD241607: HRH4 (biochemical pActivity 8.1; cellular pActivity 7.8); HRH3 (cellular pActivity 5.65)
PD241591: HRH4 (biochemical pActivity 8.3; cellular pActivity 8.25)
PD133328: HRH4 (biochemical pActivity 8.8)
PD243283: HRH4 (biochemical pActivity 8.81; cellular pActivity 8.31)
PD129257: HRH4 (biochemical pActivity 9.0); HRH3 (biochemical pActivity 5.24)
PD242333: HRH4 (cellular pActivity 4.69)
PD182751: HRH4 (cellular pActivity 4.81)
PD183409: HRH4 (cellular pActivity 4.84)
PD216935: HRH4 (cellular pActivity 5.1); HRH3 (cellular pActivity 5.35)
WAY-322343: HRH4 (cellular pActivity 5.19)
PD234189: HRH4 (cellular pActivity 5.72); HTR3A (cellular pActivity 10.29)
PD178958: HRH4 (cellular pActivity 6.16); HRH3 (cellular pActivity 7.2)
PD242868: HRH4 (cellular pActivity 6.25); HTR3A (cellular pActivity 8.57)
VUF 5207: HRH4 (cellular pActivity 6.3); HRH3 (agonist; biochemical pActivity 7.8; cellular pActivity 7.65)
PD216959: HRH4 (cellular pActivity 6.4)
PD182755: HRH4 (cellular pActivity 6.41); HRH3 (cellular pActivity 5.97)
PD217862: HRH4 (cellular pActivity 6.48)
PD178282: HRH4 (cellular pActivity 6.54); HRH3 (biochemical pActivity 7.72; cellular pActivity 7.92)
PD241720: HRH4 (cellular pActivity 6.85); HRH3 (cellular pActivity 7.44)
PD242468: HRH4 (cellular pActivity 7.0); HRH3 (cellular pActivity 7.5)
